Organism: Homo sapiens
Source: Gene Ontology annotations
Aspect: biological process
Evidence codes: IBA biological aspect of ancestor; IEA electronic annotation; IMP mutant phenotype; ISS sequence or structural similarity

Genes annotated directly (3):
- ACTR6 (actin related protein 6): involved in, IMP PMID:26164235; IBA
- USP36 (ubiquitin specific peptidase 36): involved in, ISS; IEA
- RPS19 (ribosomal protein S19): involved in, IMP (occurs in skin fibroblast) PMID:17053056

Further genes annotated to more specific terms (8):
- SIRT1 (sirtuin 1)
- RRP8 (ribosomal RNA processing 8)
- SUV39H1 (SUV39H1 histone lysine methyltransferase)
- BAZ2A (bromodomain adjacent to zinc finger domain 2A)
- BEND3 (BEN domain containing 3)
- DDX11 (DEAD/H-box helicase 11)
- SMARCA5 (SNF2 related chromatin remodeling ATPase 5)
- SIRT2 (sirtuin 2)

GO term: nucleolus organization
A process that is carried out at the cellular level which results in the assembly, arrangement of constituent parts, or disassembly of the nucleolus.
Identifier: GO:0007000
Synonyms: nucleolus organisation
Parent terms: is a nucleus organization
Child terms with annotated genes: nucleolar chromatin organization (8)
